cellular response to oxidised low-density lipoprotein particle stimulus
Gallus gallus, Gene Ontology annotations

Any process that results in a change in state or activity of a cell (in terms of movement, secretion, enzyme production, gene expression, etc.) as a result of an oxidized lipoprotein particle stimulus.

Identifier: GO:0140052
Synonyms: cellular response to ox-LDL particle stimulus; cellular response to oxidised LDL particle stimulus; cellular response to oxidized LDL particle stimulus; cellular response to oxidized low-density lipoprotein particle stimulus; cellular response to oxLDL particle stimulus
Parent terms: is a cellular response to low-density lipoprotein particle stimulus
Aspect: biological process
Evidence codes: IEA electronic annotation

Genes annotated directly (2):
- TLR4 (toll like receptor 4): involved in, IEA
- CD36 (CD36 molecule): involved in, IEA
